Golgi organization
Homo sapiens, Gene Ontology annotations

A process that is carried out at the cellular level which results in the assembly, arrangement of constituent parts, or disassembly of the Golgi apparatus.

Identifier: GO:0007030
Synonyms: Golgi apparatus organization; Golgi organisation
Parent terms: is a organelle organization; part of endomembrane system organization
Child terms with annotated genes: vesicle fusion with Golgi apparatus (8); Golgi inheritance (12); Golgi ribbon formation (11); Golgi disassembly (5); Golgi reassembly (5)
Aspect: biological process
Evidence codes: IBA biological aspect of ancestor; IDA direct assay; IEA electronic annotation; IGI genetic interaction; IMP mutant phenotype; ISS sequence or structural similarity; NAS non-traceable author statement; TAS traceable author statement

Genes annotated directly (73):
- TMED9 (transmembrane p24 trafficking protein 9): involved in, IMP PMID:18287528; IBA
- PLEKHM2 (pleckstrin homology and RUN domain containing M2): involved in, IMP PMID:15905402; IBA
- FBXW8 (F-box and WD repeat domain containing 8): involved in, IGI with UniProtKB:P0DL28 (occurs in cerebellar granule cell) PMID:21572988; ISS (occurs in cerebellar granule cell; occurs in cerebral cortex neuron; occurs in hippocampal neuron)
- RAB1C (RAB1C, member RAS oncogene family (pseudogene)): involved in, IEA
- COG4 (component of oligomeric golgi complex 4): involved in, IMP PMID:19536132; IMP PMID:27066481; IBA
- BAG5 (BAG cochaperone 5): involved in, IMP PMID:24510904
- HTT (huntingtin): involved in, IMP PMID:20515468
- GOLGB1 (golgin B1): involved in, TAS PMID:7691276
- TRAPPC11 (trafficking protein particle complex subunit 11): involved in, IMP PMID:21525244
- COG8 (component of oligomeric golgi complex 8): involved in, IMP PMID:27066481
- STX17 (syntaxin 17): involved in, IMP PMID:21545355
- DYM (dymeclin): involved in, IMP PMID:21280149; IBA
- RAB43 (RAB43, member RAS oncogene family): involved in, IMP PMID:17684057
- ACBD3 (acyl-CoA binding domain containing 3): involved in, IDA PMID:11590181; IBA
- GARIN4 (golgi associated RAB2 interactor family member 4): involved in, IMP PMID:26209634
- SPTBN5 (spectrin beta, non-erythrocytic 5): acts upstream of or within, IMP PMID:23704327
- TMED10 (transmembrane p24 trafficking protein 10): involved in, IBA; IEA
- RAB29 (RAB29, member RAS oncogene family): involved in, IMP PMID:24510904; IMP PMID:24788816
- RAB8A (RAB8A, member RAS oncogene family): involved in, IMP PMID:26209634
- RAB1A (RAB1A, member RAS oncogene family): involved in, IMP PMID:17684057; IMP PMID:26209634; IEA
- COG3 (component of oligomeric golgi complex 3): involved in, IGI with RAB33B PMID:20163571; IMP PMID:20163571; IMP PMID:27066481
- TRAPPC8 (trafficking protein particle complex subunit 8): involved in, IMP PMID:21525244
- RAB6B (RAB6B, member RAS oncogene family): involved in, IMP PMID:26209634
- BLZF1 (basic leucine zipper nuclear factor 1): acts upstream of or within, IDA PMID:11739401 | involved in, NAS PMID:29225785; IEA; IBA
- GOLGA2 (golgin A2): involved in, NAS PMID:26363069; IBA
- RAB2B (RAB2B, member RAS oncogene family): involved in, IDA PMID:26209634; IEA
- OBSL1 (obscurin like cytoskeletal adaptor 1): involved in, IMP (occurs in cerebellar granule cell) PMID:21572988; IEA
- RAB30 (RAB30, member RAS oncogene family): involved in, IMP PMID:22188167
- PRKD1 (protein kinase D1): involved in, IMP PMID:19211839
- HACE1 (HECT domain and ankyrin repeat containing E3 ubiquitin protein ligase 1): involved in, IDA PMID:21988917; IBA
- CLASP1 (cytoplasmic linker associated protein 1): involved in, IMP PMID:24859005; IEA
- CDC42 (cell division cycle 42): involved in, ISS
- COG5 (component of oligomeric golgi complex 5): involved in, IMP PMID:27066481
- RAB1B (RAB1B, member RAS oncogene family): involved in, IMP PMID:26209634; IEA
- GORASP1 (golgi reassembly stacking protein 1): involved in, NAS PMID:26363069; ISS (occurs in cerebellar granule cell); IBA
- DYNC2H1 (dynein cytoplasmic 2 heavy chain 1): involved in, IDA PMID:8666668
- ZW10 (zw10 kinetochore protein): involved in, IGI with RAB33B PMID:20163571; IMP PMID:20163571
- USP6NL (USP6 N-terminal like): involved in, IMP PMID:17684057; IMP PMID:21680502
- COG6 (component of oligomeric golgi complex 6): involved in, IMP PMID:27066481; IBA
- OPTN (optineurin): involved in, IMP PMID:15837803
- ARHGEF7 (Rho guanine nucleotide exchange factor 7): involved in, IMP PMID:25500533
- LRRK2 (leucine rich repeat kinase 2): involved in, IMP PMID:24510904; IBA; IEA
- COG2 (component of oligomeric golgi complex 2): involved in, IMP PMID:27066481; IMP PMID:7962052; IEA; IBA
- SURF4 (surfeit 4): involved in, IMP PMID:18287528; IBA
- ZFP69B (ZFP69 zinc finger protein B): involved in, IMP PMID:29851555
- TMED2 (transmembrane p24 trafficking protein 2): involved in, IMP PMID:17693410; IBA
- LMAN1 (lectin, mannose binding 1): involved in, IMP PMID:18287528
- TRAPPC12 (trafficking protein particle complex subunit 12): involved in, IMP PMID:21525244
- CLASP2 (cytoplasmic linker associated protein 2): involved in, IMP PMID:24859005; IEA
- COG1 (component of oligomeric golgi complex 1): involved in, NAS PMID:11980916; IMP PMID:27066481
- CSNK1D (casein kinase 1 delta): acts upstream of or within, IMP (part of retinal pigment epithelial cell) PMID:24648492
- ARFGEF1 (ARF guanine nucleotide exchange factor 1): involved in, IMP PMID:17227842; IMP PMID:20360857; IBA
- COG7 (component of oligomeric golgi complex 7): involved in, IMP PMID:27066481; IBA
- GOLPH3 (golgi phosphoprotein 3): involved in, IMP PMID:19837035; IMP PMID:23345592; IBA; IEA
- SEC23IP (SEC23 interacting protein): involved in, TAS PMID:10400679
- FAM174B (family with sequence similarity 174 member B): involved in, IMP PMID:29851555
- VCPIP1 (valosin containing protein interacting protein 1): involved in, IEA
- ZNF501 (zinc finger protein 501): involved in, IMP PMID:29851555
- GOLGA5 (golgin A5): involved in, IMP PMID:12538640; IEA; IBA
- GAK (cyclin G associated kinase): involved in, IMP PMID:16155256; IMP PMID:24510904
- CUL7 (cullin 7): involved in, ISS
- SYNE1 (spectrin repeat containing nuclear envelope protein 1): involved in, IDA PMID:12808039
- VPS13B (vacuolar protein sorting 13 homolog B): involved in, IMP PMID:25492866
- LYSMD3 (LysM domain containing 3): involved in, IMP PMID:29851555; IBA
- ARHGAP21 (Rho GTPase activating protein 21): involved in, IMP PMID:20525016; IBA
- GOLPH3L (golgi phosphoprotein 3 like): involved in, IMP PMID:23345592; IBA; IEA
- GORASP2 (golgi reassembly stacking protein 2): involved in, NAS PMID:29225785; IBA
- ARL1 (ARF like GTPase 1): involved in, ISS
- RAB2A (RAB2A, member RAS oncogene family): involved in, IMP PMID:17684057; IMP PMID:26209634; IEA
- NPLOC4 (NPL4 homolog, ubiquitin recognition factor): involved in, IEA; ISS PMID:11574150
- CSNK1A1 (casein kinase 1 alpha 1): involved in, IMP PMID:25500533
- TBC1D20 (TBC1 domain family member 20): involved in, IMP PMID:17684057; IBA; IEA
- MYO18A (myosin XVIIIA): involved in, IMP PMID:19837035

Genes annotated directly: involved in, IBA (38):
- ATP8B1 (ATPase phospholipid transporting 8B1)
- ATP8B2 (ATPase phospholipid transporting 8B2)
- ATP8B3 (ATPase phospholipid transporting 8B3)
- ATP8B4 (ATPase phospholipid transporting 8B4 (putative))
- GBF1 (golgi brefeldin A resistant guanine nucleotide exchange factor 1)
- GOLGA6A (golgin A6 family member A)
- GOLGA6B (golgin A6 family member B)
- GOLGA6C (golgin A6 family member C)
- GOLGA6D (golgin A6 family member D)
- GOLGA8A (golgin A8 family member A)
- GOLGA8B (golgin A8 family member B)
- GOLGA8CP (golgin A8 family member C, pseudogene)
- GOLGA8DP (golgin A8 family member D, pseudogene)
- GOLGA8H (golgin A8 family member H)
- GOLGA8IP (golgin A8 family member I, pseudogene)
- GOLGA8J (golgin A8 family member J)
- GOLGA8K (golgin A8 family member K)
- GOLGA8M (golgin A8 family member M)
- GOLGA8N (golgin A8 family member N)
- GOLGA8O (golgin A8 family member O)
- GOLGA8Q (golgin A8 family member Q)
- GOLGA8R (golgin A8 family member R)
- GOLGA8S (golgin A8 family member S)
- GOLGA8T (golgin A8 family member T)
- HID1 (HID1 domain containing)
- HUWE1 (HECT, UBA and WWE domain containing E3 ubiquitin protein ligase 1)
- PI4K2A (phosphatidylinositol 4-kinase type 2 alpha)
- PI4K2B (phosphatidylinositol 4-kinase type 2 beta)
- TANGO2 (transport and golgi organization 2 homolog)
- TJAP1 (tight junction associated protein 1)
- TMED1 (transmembrane p24 trafficking protein 1)
- TMED3 (transmembrane p24 trafficking protein 3)
- TMED4 (transmembrane p24 trafficking protein 4)
- TMED6 (transmembrane p24 trafficking protein 6)
- TMED7 (transmembrane p24 trafficking protein 7)
- TRIP11 (thyroid hormone receptor interactor 11)
- VMP1 (vacuole membrane protein 1)
- VPS51 (VPS51 subunit of GARP complex)

Complexes and other annotated entities (3):
- COG tethering complex: involved in, IMP PMID:27066481
- GRASP55-GM45 Golgi stacking complex: involved in, NAS PMID:29225785
- GRASP65-GM130 Golgi stacking complex: involved in, NAS PMID:26363069

Further genes annotated to more specific terms (22):
BET1, CDK1, FHDC1, GCC2, MAP2K1, PDCD10, PLK1, PLK3, PRMT5, STK25, STX5, TMED5, USO1, VAMP4, VAMP7, VRK1, VTI1A, VTI1B, YIPF4, YIPF5, YIPF7, YWHAZ
